Relations of Homo sapiens PANK3 in curated interaction databases, through Pathway Commons

PANK3 interacts with ELAVL1 (BioGRID) [PMID 19322201]; FADS2 (BioGRID) [PMID 33961781]; HNRNPA3 (BioGRID) [PMID 35831314]; PANK2 (BioGRID) [PMID 33961781]; PRKN (BioGRID) [PMID 35509820]; RIGI (BioGRID) [PMID 32513696]; SCD (BioGRID) [PMID 33961781]; VIRMA (BioGRID) [PMID 29507755]; YWHAB (IntAct/BioGRID) [PMID 36931259]; YWHAG (IntAct/BioGRID) [PMID 36931259]; YWHAH (IntAct/BioGRID) [PMID 36931259]; YWHAQ (IntAct/BioGRID) [PMID 36931259].